Gene list: GOBP_REGULATION_OF_ERAD_PATHWAY
Species: Mus musculus
Database: MSigDB 2026.2.Mm, GO biological process
Description: regulation of ERAD pathway
Exact source: GO:1904292

Members (24):
- Atxn3 (ataxin 3)
- Ubqln2 (ubiquilin 2)
- Rnf185 (ring finger protein 185)
- Sik2 (salt inducible kinase 2)
- Herpud1 (homocysteine-inducible, endoplasmic reticulum stress-inducible, ubiquitin-like domain member 1)
- Svip (small VCP/p97-interacting protein)
- Bcap31 (B cell receptor associated protein 31)
- Rnft2 (ring finger protein, transmembrane 2)
- Ubxn1 (UBX domain protein 1)
- Tmem67 (transmembrane protein 67)
- Rnft1 (ring finger protein, transmembrane 1)
- Ubqln1 (ubiquilin 1)
- Usp19 (ubiquitin specific peptidase 19)
- Tmem259 (transmembrane protein 259)
- Tmx1 (thioredoxin-related transmembrane protein 1)
- Usp13 (ubiquitin specific peptidase 13 (isopeptidase T-3))
- Bag6 (BCL2-associated athanogene 6)
- Usp25 (ubiquitin specific peptidase 25)
- Cav1 (caveolin 1, caveolae protein)
- Ubxn2a (UBX domain protein 2A)
- Stub1 (STIP1 homology and U-Box containing protein 1)
- Usp14 (ubiquitin specific peptidase 14)
- Aqp11 (aquaporin 11)
- Sgta (small glutamine-rich tetratricopeptide repeat (TPR)-containing, alpha)
